Organism: Mus musculus
Source: miEAA, GO Annotations indirect mature

microRNAs (24):
mmu-miR-149-5p, mmu-miR-1930-5p, mmu-miR-190a-5p, mmu-miR-3473d, mmu-miR-760-3p, mmu-miR-124-3p, mmu-miR-3473c, mmu-miR-674-5p, mmu-miR-362-3p, mmu-miR-3097-3p, mmu-miR-343, mmu-miR-34b-5p, mmu-miR-133a-3p, mmu-miR-330-5p, mmu-miR-301b-3p, mmu-miR-1896, mmu-miR-1a-3p, mmu-miR-3085-3p, mmu-miR-329-3p, mmu-miR-9-5p, mmu-miR-3064-5p, mmu-miR-717, mmu-miR-340-5p, mmu-miR-544-5p

microRNA set: positive regulation of pinocytosis (GO:0048549)
